GO term: iron ion sequestering activity
Species: Gallus gallus
Database: Gene Ontology annotations
Description: Binding to an iron ion to prevent it from interacting with other partners or to inhibit its localization to the area of the cell or complex where it is active.
Identifier: GO:0140315
Parent terms: is a metal ion sequestering activity
Aspect: molecular function
Evidence codes: IEA electronic annotation

Genes annotated directly (2):
- FTH1 (ferritin heavy chain 1): enables, IEA
- NAGLU (N-acetylglucosaminidase, alpha): enables, IEA
